G alpha (z) signalling events
Homo sapiens, miEAA, miRPathDB Reactome mature

microRNAs (4):
- hsa-miR-1287-5p
- hsa-miR-6816-3p
- hsa-miR-8080
- hsa-miR-1-3p
